# negative regulation of heart contraction

Organism: Homo sapiens
Source: Harmonizome dataset GO Biological Process Annotations 2025
Set type: biological process
Association: gene-biological process associations from curated gene annotations
Measurement: association by literature curation

Any process that stops, prevents, or reduces the frequency, rate or extent of heart contraction. (Gene Ontology, GO_0045822)

Genes (12):
FKBP1B, GRK2, SRI, PDE4D, ZC3H12A, SPX, RNLS, PIK3CG, PLN, AGTR2, ATP1A2, SPTBN4

Link: http://amigo.geneontology.org/amigo/term/GO:0045822
